Organism: Homo sapiens
Source: Probes & Drugs

Targets (12):
- POLB (DNA polymerase beta): biochemical pActivity 5.5
- ALDH1A1 (aldehyde dehydrogenase 1 family member A1): biochemical pActivity 4.4
- HPGD (15-hydroxyprostaglandin dehydrogenase): biochemical pActivity 4.9
- MAPT (microtubule associated protein tau): biochemical pActivity 4.5
- MEX-5: biochemical pActivity 4.69
- KDM4E (lysine demethylase 4E): biochemical pActivity 4.85
- TGR: biochemical pActivity 4.75
- KMT2A (lysine methyltransferase 2A): biochemical pActivity 5.1
- POS-1: biochemical pActivity 4.86
- TDP1 (tyrosyl-DNA phosphodiesterase 1): biochemical pActivity 5.1
- MEN1 (menin 1): biochemical pActivity 5.1
- APEX1 (apurinic/apyrimidinic endodeoxyribonuclease 1): biochemical pActivity 4.9

Compound: PD227616
